# paranodal junction

Organism: Bos taurus
Source: Gene Ontology annotations
Aspect: cellular component
Evidence codes: IEA electronic annotation

A highly specialized cell-cell junction found in vertebrates, which forms between a neuron and a glial cell, and has structural similarity to Drosophila septate junctions. It flanks the node of Ranvier in myelinated nerve and electrically isolates the myelinated from unmyelinated nerve segments and physically separates the voltage-gated sodium channels at the node from the cluster of potassium channels underneath the myelin sheath.

Genes annotated directly: located in, IEA (5):
CLDN19, CNTNAP1, CNTNAP2, KCNA2, SIRT2

Identifier: GO:0033010
Synonyms: axoglial septate junction; paranodal axoglial junction; paranodal septate junction
Parent terms: is a cell-cell junction
